Organism: Homo sapiens
Source: Alliance of Genome Resources disease annotations
Evidence codes: IAGP association of genotype and phenotype

Associated genes (1):
- STAT2 (signal transducer and activator of transcription 2): implicated, IAGP

Disease: immunodeficiency 44
A primary immunodeficiency disease characterized by increased susceptibility to viral infections and adverse multisystemic reaction to vaccination with apparent defects in mitochondrial fission and fusion that has material basis in homozygous or compound heterozygous mutation in the STAT2 gene on chromosome 12q13.3.
Identifier: DOID:0111975
Synonyms: IMD44; PRIMARY IMMUNODEFICIENCY WITH POST-MEASLES-MUMPS-RUBELLA VACCINE VIRAL INFECTION
Parent terms: is a autosomal recessive disease; is a primary immunodeficiency disease
